Organism: Xenopus tropicalis
Source: Gene Ontology annotations
Aspect: biological process
Evidence codes: IBA biological aspect of ancestor; IEA electronic annotation

Genes annotated directly (3):
- aars1: acts upstream of or within, IEA | involved in, IBA
- aars2: acts upstream of or within, IEA
- aarsd1: acts upstream of or within, IEA

GO term: alanyl-tRNA aminoacylation
The process of coupling alanine to alanyl-tRNA, catalyzed by alanyl-tRNA synthetase. The alanyl-tRNA synthetase is a class-II synthetases. The activated amino acid is transferred to the 3'-OH group of an alanine accetping tRNA.
Identifier: GO:0006419
Parent terms: is a tRNA aminoacylation for protein translation
Child terms with annotated genes: mitochondrial alanyl-tRNA aminoacylation (1)
